Gene list: MEAN ARTERIAL PRESSURE X ALCOHOL CONSUMPTION INTERACTION (2DF TEST)
Species: Homo sapiens
Database: Enrichr library GWAS Catalog 2025
Set type: genes mapped to variants associated with a trait
Resource: https://www.ebi.ac.uk/gwas

Genes (53):
PINX1, ADRB1, FTO, ST7L, LMAN1L, GUCY1A1, NEK10, SLC39A8, CASZ1, ATXN2, HOXC4, FGF5, COX5A, ALDH2, CLCN6, CACNB2, LSP1, MECOM, KIAA2013, GRB14, ATP2B1, SOX6, CUX2, ZNF652, NPR3,
NAA25, SLC4A7, KCNK3, LRRC10B, INSR, EBF1, RSPO3, FURIN, POC1B, ARHGAP42, ZNF831, BRAP, PLEKHG1, PCNX3, PDE1A, FES, SH2B3, TBX3, RP1L1, CABCOCO1, PLEKHA7, NPPB, MOV10, TRIM36, EVX1,
HECTD4, SIPA1, MRPL23
